# ebola hemorrhagic fever

Organism: Homo sapiens
Source: Harmonizome dataset DISEASES Text-mining Gene-Disease Association Evidence Scores
Set type: disease
Association: gene-disease associations from automated text-mining of biomedical literature
Measurement: association by text-mining

A viral infectious disease that is a hemorrhagic fever, has_material_basis_in Zaire ebolavirus, has_material_basis_in Sudan ebolavirus, has_material_basis_in Cote d'Ivoire ebolavirus, or has_material_basis_in Bundibugyo ebolavirus, which are transmitted_by contact with the body fluids of an infected animal or person, transmitted_by contaminated fomites, or transmitted_by infected medical equipment. The infection has_symptom fever, has_symptom headache, has_symptom joint pain, has_symptom muscle aches, has_symptom sore throat, has_symptom weakness, has_symptom diarrhea, has_symptom vomiting, has_symptom stomach pain, has_symptom rash, has_symptom red eyes, has_symptom hiccups, and has_symptom internal and external bleeding. (Human Disease Ontology, DOID_4325)

Genes (27):
GP2, IFIT2, EHF, IRF9, CHAD, RIGI, IFIT1, ISG15, IFNAR2, TLR3, F3, PHF1, IRF3, NR1I2, CLDN1, CLDN7, MX1, CDH2, CASR, FASLG, PRF1, STAT1, THBD, ERVW-1, CCL8,
NAIP, SERPINE1
